microRNA set: GTP binding (GO:0005525) (part 2 of 2)
Species: Homo sapiens
Database: miEAA, GO Annotations indirect mature

microRNAs, continued:
hsa-miR-6880-5p, hsa-miR-3120-3p, hsa-miR-8070, hsa-miR-6742-5p, hsa-miR-148a-3p, hsa-miR-4767, hsa-miR-4739, hsa-miR-1238-3p, hsa-miR-6770-5p, hsa-miR-5009-3p, hsa-miR-4766-5p, hsa-miR-3173-3p, hsa-miR-6807-3p, hsa-miR-3126-3p, hsa-miR-1178-3p, hsa-miR-544a, hsa-miR-3689e, hsa-miR-4723-5p, hsa-miR-3934-3p, hsa-miR-4789-5p, hsa-miR-6818-5p, hsa-miR-4253, hsa-miR-34c-3p, hsa-miR-1277-5p, hsa-miR-99b-5p,
hsa-miR-6809-3p, hsa-miR-29b-1-5p, hsa-miR-4276, hsa-miR-6877-5p, hsa-miR-4300, hsa-miR-4659b-5p, hsa-miR-7113-5p, hsa-miR-3916, hsa-miR-570-3p, hsa-miR-6872-3p, hsa-miR-504-3p, hsa-miR-513c-3p, hsa-miR-7-1-3p, hsa-miR-4529-5p, hsa-miR-202-3p, hsa-miR-654-5p, hsa-miR-22-5p, hsa-miR-552-3p, hsa-miR-4312, hsa-miR-6076, hsa-miR-299-3p, hsa-miR-4742-5p, hsa-miR-338-3p, hsa-miR-7848-3p, hsa-miR-526b-3p,
hsa-miR-548ah-3p, hsa-let-7c-3p, hsa-miR-6828-3p, hsa-miR-340-5p, hsa-miR-655-3p, hsa-miR-1301-5p, hsa-miR-654-3p, hsa-miR-129-5p, hsa-miR-3145-3p, hsa-miR-6768-3p, hsa-miR-153-3p, hsa-miR-670-3p, hsa-miR-4451, hsa-miR-559, hsa-miR-6873-5p, hsa-miR-877-3p, hsa-miR-4678, hsa-miR-3194-3p, hsa-miR-6077, hsa-miR-4298, hsa-miR-98-3p, hsa-miR-6887-5p, hsa-miR-1286, hsa-miR-7156-5p, hsa-miR-519c-5p,
hsa-miR-4485-5p, hsa-miR-4685-3p, hsa-miR-508-3p, hsa-miR-219a-2-3p, hsa-miR-548o-5p, hsa-miR-6821-5p, hsa-miR-1298-5p, hsa-miR-33a-3p, hsa-miR-624-5p, hsa-miR-1262, hsa-miR-3686, hsa-miR-124-3p, hsa-miR-6806-5p, hsa-miR-487b-5p, hsa-miR-92b-3p, hsa-miR-3124-5p, hsa-miR-136-5p, hsa-miR-4269, hsa-miR-103b, hsa-miR-4765, hsa-miR-605-5p, hsa-miR-6767-3p, hsa-miR-3130-3p, hsa-miR-500a-5p, hsa-miR-607,
hsa-miR-3611, hsa-miR-5190, hsa-miR-7107-5p, hsa-miR-4251, hsa-miR-4291, hsa-miR-4776-3p, hsa-miR-374a-5p, hsa-miR-7853-5p, hsa-miR-4760-3p, hsa-miR-6842-5p, hsa-miR-3119, hsa-miR-409-3p, hsa-miR-2054, hsa-miR-374c-5p, hsa-miR-3144-3p, hsa-miR-619-5p, hsa-miR-30c-2-3p, hsa-let-7f-2-3p, hsa-miR-6839-5p, hsa-miR-4520-2-3p, hsa-miR-4488, hsa-miR-25-5p, hsa-miR-3941, hsa-miR-301b-5p, hsa-miR-205-3p,
hsa-miR-4710, hsa-miR-380-3p, hsa-miR-1303, hsa-miR-1233-3p, hsa-miR-4699-5p, hsa-miR-4715-3p, hsa-miR-6757-5p, hsa-miR-27b-5p, hsa-miR-548d-5p, hsa-miR-8052, hsa-miR-6760-5p, hsa-miR-548ar-3p, hsa-miR-3929, hsa-miR-4797-3p, hsa-miR-98-5p, hsa-miR-891a-3p, hsa-miR-5589-5p, hsa-miR-4504, hsa-miR-651-5p, hsa-miR-145-5p, hsa-miR-4464, hsa-miR-122b-5p, hsa-miR-6131, hsa-miR-4453, hsa-miR-6852-3p,
hsa-miR-512-3p, hsa-miR-4648, hsa-miR-506-5p, hsa-miR-595, hsa-miR-93-3p, hsa-miR-520c-5p, hsa-miR-3065-5p, hsa-miR-342-3p, hsa-miR-382-5p, hsa-miR-4727-5p, hsa-miR-1193, hsa-miR-181c-5p, hsa-miR-589-5p, hsa-miR-3618, hsa-miR-1913, hsa-miR-7849-3p, hsa-miR-1912-3p, hsa-miR-222-3p, hsa-miR-1244, hsa-miR-6882-5p, hsa-miR-550a-3-5p, hsa-miR-185-5p, hsa-miR-4316, hsa-miR-1321, hsa-miR-3529-3p,
hsa-miR-4701-3p, hsa-miR-4478, hsa-miR-4284, hsa-miR-216a-3p, hsa-miR-337-3p, hsa-miR-4428, hsa-miR-3144-5p, hsa-miR-6756-5p, hsa-miR-6805-5p, hsa-miR-195-5p, hsa-miR-1304-3p, hsa-miR-8055, hsa-miR-586, hsa-miR-7114-3p, hsa-miR-6736-5p, hsa-miR-92b-5p, hsa-miR-6885-5p, hsa-miR-520g-3p, hsa-miR-370-3p, hsa-miR-3909, hsa-miR-8061, hsa-miR-4753-5p, hsa-miR-27a-5p, hsa-miR-7850-5p, hsa-miR-920,
hsa-miR-6815-5p, hsa-miR-548av-5p, hsa-miR-6869-5p, hsa-miR-6508-3p, hsa-miR-539-5p, hsa-miR-6823-5p, hsa-miR-4690-5p, hsa-miR-550a-3p, hsa-miR-608, hsa-miR-1908-5p, hsa-miR-6732-3p, hsa-miR-365a-3p, hsa-miR-6828-5p, hsa-miR-145-3p, hsa-miR-6758-3p, hsa-miR-765, hsa-miR-3064-5p, hsa-miR-1297, hsa-miR-6515-5p, hsa-miR-101-5p, hsa-miR-491-5p, hsa-miR-95-5p, hsa-miR-3689a-3p, hsa-miR-4679, hsa-miR-7111-5p,
hsa-miR-7113-3p, hsa-miR-1291, hsa-miR-4475, hsa-miR-1276, hsa-miR-613, hsa-miR-17-5p, hsa-miR-3155b, hsa-miR-6864-5p, hsa-miR-6754-5p, hsa-miR-6130, hsa-miR-3122, hsa-miR-636, hsa-miR-1343-5p, hsa-miR-6845-5p, hsa-miR-6743-5p, hsa-miR-758-3p, hsa-miR-1281, hsa-miR-6791-3p, hsa-miR-1343-3p, hsa-miR-4784, hsa-miR-518b, hsa-miR-5197-3p, hsa-miR-4770, hsa-miR-3160-3p, hsa-miR-302f,
hsa-miR-8057, hsa-miR-33a-5p, hsa-miR-548f-3p, hsa-miR-4672, hsa-miR-372-3p, hsa-miR-5004-3p, hsa-miR-548j-5p, hsa-miR-3658, hsa-miR-3178, hsa-miR-4787-3p, hsa-miR-6504-3p, hsa-miR-6790-3p, hsa-miR-516a-5p, hsa-miR-339-5p, hsa-miR-206, hsa-miR-548y, hsa-miR-3190-5p, hsa-miR-1295a, hsa-miR-1229-5p, hsa-miR-4789-3p, hsa-miR-4701-5p, hsa-miR-208b-5p, hsa-miR-6889-5p, hsa-miR-4496, hsa-miR-4706,
hsa-miR-3132, hsa-miR-3664-3p, hsa-miR-569, hsa-miR-1243, hsa-miR-4649-3p, hsa-miR-5093, hsa-miR-376a-3p, hsa-miR-1283, hsa-miR-3663-3p, hsa-miR-6746-5p, hsa-miR-3915, hsa-miR-543, hsa-miR-4270, hsa-miR-4709-5p, hsa-miR-15b-3p, hsa-miR-518a-5p, hsa-miR-4433b-3p, hsa-miR-194-3p, hsa-miR-7162-3p, hsa-miR-4654, hsa-miR-378d, hsa-miR-6747-3p, hsa-miR-578, hsa-miR-361-3p, hsa-let-7g-5p,
hsa-miR-3191-3p, hsa-miR-548av-3p, hsa-miR-376a-2-5p, hsa-miR-6884-3p, hsa-miR-3614-3p, hsa-miR-6817-3p, hsa-miR-515-5p, hsa-miR-376b-3p, hsa-miR-5703, hsa-miR-487a-5p, hsa-miR-3659, hsa-miR-4658, hsa-miR-4693-3p, hsa-miR-8083, hsa-miR-1271-5p, hsa-miR-4663, hsa-miR-450a-2-3p, hsa-miR-186-3p, hsa-miR-6783-3p, hsa-miR-6824-3p, hsa-miR-181c-3p, hsa-miR-379-3p, hsa-miR-5007-5p, hsa-miR-3665, hsa-miR-5087,
hsa-miR-548h-3p, hsa-miR-421, hsa-miR-3936, hsa-miR-33b-5p, hsa-miR-1915-3p, hsa-miR-3689b-3p, hsa-miR-760, hsa-miR-6069, hsa-miR-4769-5p, hsa-miR-6766-3p, hsa-miR-129-2-3p, hsa-miR-215-3p, hsa-miR-5186, hsa-miR-599, hsa-miR-4726-5p, hsa-miR-1225-3p, hsa-miR-8062, hsa-miR-7974, hsa-miR-8053, hsa-miR-4650-5p, hsa-miR-150-5p, hsa-miR-363-5p, hsa-miR-302c-3p, hsa-miR-4802-3p, hsa-miR-8088,
hsa-miR-4436b-3p, hsa-miR-4695-5p, hsa-miR-6807-5p, hsa-miR-548b-3p, hsa-miR-6843-3p, hsa-miR-4310, hsa-miR-29b-2-5p, hsa-miR-1-3p, hsa-miR-4328, hsa-miR-4781-3p, hsa-miR-767-3p, hsa-miR-452-5p, hsa-miR-3165, hsa-miR-128-3p, hsa-miR-4534, hsa-miR-888-3p, hsa-miR-4662a-3p, hsa-miR-6790-5p, hsa-miR-4260, hsa-miR-6501-5p, hsa-miR-516b-5p, hsa-miR-8079, hsa-miR-496, hsa-miR-1295b-5p, hsa-miR-4683,
hsa-miR-4279, hsa-miR-6835-3p, hsa-miR-6783-5p, hsa-miR-6721-5p, hsa-miR-4294, hsa-miR-488-5p, hsa-miR-3529-5p, hsa-miR-518f-3p, hsa-miR-3614-5p, hsa-miR-6507-5p, hsa-miR-6741-3p, hsa-miR-2355-3p, hsa-miR-504-5p, hsa-miR-527, hsa-miR-4432, hsa-miR-4668-5p, hsa-miR-6788-5p, hsa-miR-3935, hsa-miR-30c-1-3p, hsa-miR-6801-5p, hsa-miR-4788, hsa-miR-8067, hsa-miR-6822-5p, hsa-miR-6786-5p, hsa-miR-3680-3p,
hsa-miR-629-3p, hsa-miR-30d-3p, hsa-miR-4676-5p, hsa-miR-5192, hsa-let-7a-2-3p, hsa-miR-497-3p, hsa-miR-4655-5p, hsa-miR-574-5p, hsa-miR-3143, hsa-miR-3171, hsa-miR-6830-5p, hsa-miR-6864-3p, hsa-miR-6764-5p, hsa-miR-658, hsa-miR-193a-3p, hsa-miR-6819-5p, hsa-miR-196a-5p, hsa-miR-6722-3p, hsa-miR-6757-3p, hsa-miR-582-3p, hsa-miR-660-3p, hsa-miR-4755-5p, hsa-miR-3147, hsa-miR-576-5p, hsa-miR-3138,
hsa-miR-4418, hsa-miR-4455, hsa-miR-6134, hsa-miR-4536-5p, hsa-miR-5701, hsa-miR-204-5p, hsa-miR-4519, hsa-miR-552-5p, hsa-miR-92a-1-5p, hsa-miR-3649, hsa-miR-3185, hsa-miR-3605-5p, hsa-miR-6797-5p, hsa-miR-4486, hsa-miR-1247-3p, hsa-miR-18a-5p, hsa-miR-512-5p, hsa-miR-6507-3p, hsa-miR-8063, hsa-miR-4426, hsa-miR-1249-5p, hsa-miR-455-3p, hsa-miR-3124-3p, hsa-miR-4457, hsa-miR-557,
hsa-miR-6715b-3p, hsa-miR-335-5p, hsa-miR-3183, hsa-miR-1908-3p, hsa-miR-5691, hsa-miR-1265, hsa-miR-323b-5p, hsa-miR-548d-3p, hsa-miR-365b-3p, hsa-miR-1205, hsa-miR-30e-5p, hsa-miR-5700, hsa-miR-4704-3p, hsa-miR-4675, hsa-miR-524-3p, hsa-miR-4775, hsa-miR-362-3p, hsa-miR-7159-5p, hsa-miR-4764-3p, hsa-miR-378j, hsa-miR-7159-3p, hsa-miR-6081, hsa-miR-3923, hsa-miR-6511a-5p, hsa-miR-519b-3p,
hsa-miR-187-5p, hsa-miR-4747-5p, hsa-miR-2682-5p, hsa-miR-3184-5p, hsa-miR-561-5p, hsa-miR-197-3p, hsa-miR-520f-3p, hsa-miR-5698, hsa-miR-6798-3p, hsa-miR-4472, hsa-miR-6789-5p, hsa-miR-3180, hsa-miR-106a-3p, hsa-miR-4668-3p, hsa-miR-200b-5p, hsa-miR-6512-5p, hsa-miR-523-5p, hsa-miR-4774-5p, hsa-miR-4769-3p, hsa-miR-7161-5p, hsa-miR-520a-5p, hsa-miR-548f-5p, hsa-miR-6856-5p, hsa-miR-4714-5p, hsa-miR-5003-5p,
hsa-miR-2277-5p, hsa-miR-423-3p, hsa-miR-3127-3p, hsa-miR-151a-5p, hsa-miR-6762-3p, hsa-miR-548k, hsa-miR-5688, hsa-miR-4713-3p, hsa-miR-200a-3p, hsa-miR-634, hsa-miR-8485, hsa-miR-3646, hsa-miR-6737-5p, hsa-miR-4482-3p, hsa-miR-451b, hsa-miR-3115, hsa-miR-1324, hsa-miR-5000-3p, hsa-miR-4684-5p, hsa-miR-6086, hsa-miR-648, hsa-miR-544b, hsa-miR-1237-3p, hsa-miR-208b-3p, hsa-miR-149-3p,
hsa-miR-3672, hsa-miR-6739-5p, hsa-miR-520h, hsa-miR-1587, hsa-miR-1180-3p, hsa-miR-892a, hsa-miR-4469, hsa-miR-144-3p, hsa-miR-411-5p, hsa-miR-3689d, hsa-miR-7106-3p, hsa-miR-3622b-3p, hsa-miR-1179, hsa-miR-146b-5p, hsa-miR-873-5p, hsa-miR-4782-3p, hsa-miR-6720-5p, hsa-miR-369-3p, hsa-miR-7843-5p, hsa-miR-548ab, hsa-miR-5011-3p, hsa-miR-16-1-3p, hsa-miR-3065-3p, hsa-let-7g-3p, hsa-miR-296-3p,
hsa-miR-1251-3p, hsa-miR-885-5p, hsa-miR-5010-3p, hsa-miR-7155-5p, hsa-miR-5692b, hsa-miR-6729-3p, hsa-miR-338-5p, hsa-miR-363-3p, hsa-miR-579-3p, hsa-miR-875-5p, hsa-miR-4456, hsa-miR-223-3p, hsa-miR-34a-5p, hsa-miR-5047, hsa-miR-6780b-3p, hsa-miR-4722-5p, hsa-miR-548ah-5p, hsa-miR-100-5p, hsa-miR-6820-3p, hsa-miR-6732-5p, hsa-miR-103a-3p, hsa-miR-302d-3p, hsa-miR-432-3p, hsa-miR-214-3p, hsa-miR-7108-3p,
hsa-miR-16-5p, hsa-miR-577, hsa-miR-8060, hsa-miR-483-5p, hsa-miR-2053, hsa-miR-193b-5p, hsa-miR-331-5p, hsa-miR-2276-5p, hsa-miR-6802-3p, hsa-miR-449c-5p, hsa-miR-2909, hsa-miR-6745, hsa-miR-3928-3p, hsa-miR-455-5p, hsa-miR-545-3p, hsa-miR-548ap-3p, hsa-miR-500b-3p, hsa-miR-4538, hsa-miR-4303, hsa-miR-6778-3p, hsa-miR-6835-5p, hsa-miR-548n, hsa-miR-580-3p, hsa-miR-1307-3p, hsa-miR-661,
hsa-miR-4712-3p, hsa-miR-8082, hsa-miR-4282, hsa-miR-585-3p, hsa-miR-3140-3p, hsa-miR-4425, hsa-miR-4650-3p, hsa-miR-203a-5p, hsa-miR-5583-3p, hsa-miR-1302, hsa-miR-5588-3p, hsa-miR-4733-5p, hsa-miR-27a-3p, hsa-miR-4723-3p, hsa-miR-548j-3p, hsa-miR-15b-5p, hsa-miR-6812-5p, hsa-miR-15a-5p, hsa-miR-6515-3p, hsa-miR-31-3p, hsa-miR-3934-5p, hsa-miR-8075, hsa-miR-5585-3p, hsa-miR-4677-5p, hsa-miR-3691-5p,
hsa-miR-6797-3p, hsa-miR-487b-3p, hsa-miR-183-5p, hsa-miR-627-3p, hsa-miR-6792-3p, hsa-miR-3925-5p, hsa-miR-6849-5p, hsa-miR-425-5p, hsa-miR-4443, hsa-miR-6816-3p, hsa-miR-6870-5p, hsa-miR-4782-5p, hsa-miR-6773-3p, hsa-miR-4473, hsa-miR-4483, hsa-miR-8064, hsa-miR-423-5p, hsa-miR-646, hsa-miR-4697-5p, hsa-miR-6722-5p, hsa-miR-3157-5p, hsa-miR-6514-3p, hsa-miR-769-3p, hsa-miR-378a-3p, hsa-miR-6742-3p,
hsa-miR-299-5p, hsa-miR-520d-5p, hsa-miR-935, hsa-miR-519d-3p, hsa-miR-3129-3p, hsa-miR-3671, hsa-miR-4497, hsa-miR-7515, hsa-miR-4476, hsa-miR-4694-5p, hsa-miR-4803, hsa-miR-208a-5p, hsa-miR-513a-3p, hsa-miR-20a-3p, hsa-miR-548aw, hsa-miR-4677-3p, hsa-miR-5000-5p, hsa-miR-4467, hsa-miR-508-5p, hsa-miR-219b-3p, hsa-miR-125a-3p, hsa-miR-3675-3p, hsa-miR-6502-5p, hsa-miR-1260b, hsa-miR-7111-3p,
hsa-miR-7154-3p, hsa-miR-383-3p, hsa-miR-3622a-5p, hsa-miR-4646-5p, hsa-let-7c-5p, hsa-miR-376a-5p, hsa-miR-551b-5p, hsa-miR-6754-3p, hsa-miR-6782-3p, hsa-miR-548ax, hsa-miR-2392, hsa-miR-6854-5p, hsa-miR-6513-3p, hsa-miR-2116-3p, hsa-miR-1183, hsa-miR-3976, hsa-miR-4763-3p, hsa-miR-488-3p, hsa-miR-1255b-2-3p, hsa-miR-6867-3p, hsa-miR-5581-5p, hsa-miR-409-5p, hsa-miR-7-5p, hsa-miR-25-3p, hsa-miR-367-3p,
hsa-miR-6888-5p, hsa-miR-3692-3p, hsa-miR-5584-5p, hsa-miR-6811-3p, hsa-miR-3926, hsa-miR-374c-3p, hsa-miR-5571-5p, hsa-miR-573, hsa-miR-4471, hsa-miR-4673, hsa-miR-1228-3p, hsa-miR-146a-5p, hsa-miR-6716-5p, hsa-miR-4719, hsa-miR-548aq-3p, hsa-miR-324-3p, hsa-miR-548o-3p, hsa-miR-6506-5p, hsa-miR-6124, hsa-miR-4703-3p, hsa-miR-181b-5p, hsa-miR-592, hsa-miR-4307, hsa-miR-3663-5p, hsa-miR-590-3p,
hsa-miR-1224-3p, hsa-miR-507, hsa-miR-548az-5p, hsa-miR-4666a-5p, hsa-miR-195-3p, hsa-miR-4533, hsa-miR-6808-3p, hsa-miR-4708-5p, hsa-miR-4477a, hsa-miR-300, hsa-miR-671-5p, hsa-miR-4429, hsa-miR-7703, hsa-miR-424-5p, hsa-miR-548ak, hsa-miR-4761-5p, hsa-miR-591, hsa-miR-5582-3p, hsa-miR-5681a, hsa-miR-6769a-5p, hsa-miR-4311, hsa-miR-889-5p, hsa-miR-26b-5p, hsa-miR-890, hsa-miR-4686,
hsa-miR-7109-3p, hsa-miR-3688-5p, hsa-miR-4756-3p, hsa-miR-3678-3p, hsa-miR-8065, hsa-miR-7845-5p, hsa-miR-4465, hsa-miR-4524b-5p, hsa-miR-1249-3p, hsa-miR-148b-3p, hsa-miR-6129, hsa-miR-8073, hsa-miR-1252-5p, hsa-miR-6827-3p, hsa-miR-877-5p, hsa-miR-4450, hsa-miR-4787-5p, hsa-miR-10b-5p, hsa-miR-3180-5p, hsa-miR-4743-5p, hsa-miR-548g-5p, hsa-miR-4780, hsa-miR-767-5p, hsa-miR-1207-3p, hsa-miR-1226-3p,
hsa-miR-548m, hsa-miR-5092, hsa-miR-609, hsa-miR-3150a-5p, hsa-miR-5089-5p, hsa-miR-4768-3p, hsa-miR-1180-5p, hsa-miR-548e-5p, hsa-miR-892c-5p, hsa-miR-3190-3p, hsa-miR-4422, hsa-miR-548a-3p, hsa-miR-142-3p, hsa-miR-4430, hsa-miR-6866-3p, hsa-miR-4708-3p, hsa-miR-520c-3p, hsa-miR-6803-5p, hsa-miR-548ae-5p, hsa-miR-4691-5p, hsa-miR-100-3p, hsa-miR-4485-3p, hsa-miR-3170, hsa-miR-5739, hsa-miR-216b-5p,
hsa-miR-3620-3p, hsa-miR-3613-3p, hsa-miR-5690, hsa-miR-24-3p, hsa-miR-548ae-3p, hsa-miR-4445-5p, hsa-miR-6127, hsa-miR-5587-5p, hsa-miR-3650, hsa-miR-7110-5p, hsa-miR-4252, hsa-miR-324-5p, hsa-miR-301a-5p, hsa-miR-4452, hsa-miR-122-3p, hsa-miR-1185-1-3p, hsa-miR-653-3p, hsa-miR-7-2-3p, hsa-miR-5586-5p, hsa-miR-3919, hsa-miR-541-5p, hsa-miR-301a-3p, hsa-miR-8071, hsa-miR-493-3p, hsa-miR-6785-5p,
hsa-miR-4638-3p, hsa-miR-146b-3p, hsa-miR-328-5p, hsa-miR-3064-3p, hsa-miR-9500, hsa-miR-34b-3p, hsa-miR-4696, hsa-miR-181b-3p, hsa-miR-4330, hsa-miR-519e-5p, hsa-miR-4293, hsa-miR-137-3p, hsa-miR-450a-1-3p, hsa-miR-8084, hsa-miR-6756-3p, hsa-miR-548e-3p, hsa-miR-1227-5p, hsa-miR-127-3p, hsa-miR-302b-3p, hsa-miR-548bb-3p, hsa-miR-4524a-3p, hsa-miR-6876-5p, hsa-miR-331-3p, hsa-miR-4740-3p, hsa-miR-6715a-3p,
hsa-miR-1266-5p, hsa-miR-532-3p, hsa-miR-126-3p, hsa-miR-486-5p, hsa-miR-562, hsa-miR-138-5p, hsa-miR-6074, hsa-miR-7973, hsa-miR-7106-5p, hsa-miR-1289, hsa-miR-499b-5p, hsa-miR-6786-3p, hsa-miR-1304-5p, hsa-miR-132-5p, hsa-miR-8069, hsa-miR-20b-5p, hsa-miR-3615, hsa-miR-3679-5p, hsa-miR-6781-5p, hsa-miR-4660, hsa-miR-4632-5p, hsa-miR-6878-3p, hsa-miR-1537-3p, hsa-miR-4289, hsa-miR-323a-5p,
hsa-miR-4530, hsa-miR-519c-3p, hsa-miR-320e, hsa-miR-6730-5p, hsa-miR-4764-5p, hsa-miR-3616-5p, hsa-miR-2113, hsa-miR-5689, hsa-miR-519a-5p, hsa-miR-4692, hsa-miR-7157-5p, hsa-miR-4505, hsa-miR-3921, hsa-miR-939-5p, hsa-miR-761, hsa-miR-548s, hsa-miR-522-5p, hsa-miR-4760-5p, hsa-miR-711, hsa-miR-4778-5p, hsa-miR-6811-5p, hsa-miR-383-5p, hsa-miR-7704, hsa-miR-676-5p, hsa-miR-3675-5p,
hsa-miR-4264, hsa-miR-3688-3p, hsa-miR-548aq-5p, hsa-miR-451a, hsa-miR-6717-5p, hsa-miR-302c-5p, hsa-miR-140-5p, hsa-miR-1250-3p, hsa-miR-6766-5p, hsa-miR-6832-3p, hsa-miR-505-3p, hsa-miR-5695, hsa-miR-6825-5p, hsa-miR-3937, hsa-miR-518c-5p, hsa-miR-7976
